# dendrite (GO:0030425)

Organism: Homo sapiens
Source: miEAA, GO Annotations indirect mature

microRNAs (1616):
hsa-miR-6887-3p, hsa-miR-5683, hsa-miR-10b-3p, hsa-miR-1224-3p, hsa-miR-6843-3p, hsa-miR-24-3p, hsa-miR-6848-5p, hsa-miR-7161-5p, hsa-miR-627-3p, hsa-miR-455-5p, hsa-miR-510-3p, hsa-miR-205-5p, hsa-miR-4733-3p, hsa-miR-421, hsa-miR-8064, hsa-miR-4520-2-3p, hsa-miR-4802-3p, hsa-miR-511-3p, hsa-miR-3150a-3p, hsa-miR-548x-5p, hsa-miR-498-5p, hsa-miR-1305, hsa-miR-1200, hsa-miR-493-5p, hsa-miR-6868-5p,
hsa-miR-554, hsa-miR-548av-3p, hsa-miR-5703, hsa-miR-6780a-3p, hsa-miR-3146, hsa-miR-6889-3p, hsa-miR-409-3p, hsa-miR-199a-5p, hsa-miR-4313, hsa-miR-8062, hsa-miR-4758-5p, hsa-miR-3165, hsa-miR-4760-3p, hsa-miR-374a-3p, hsa-miR-4498, hsa-miR-106a-5p, hsa-miR-483-3p, hsa-miR-215-5p, hsa-miR-6720-5p, hsa-miR-6504-3p, hsa-miR-122-3p, hsa-miR-6871-5p, hsa-miR-1914-5p, hsa-miR-1207-5p, hsa-miR-429,
hsa-miR-149-5p, hsa-miR-495-5p, hsa-miR-8065, hsa-miR-599, hsa-miR-670-5p, hsa-miR-3606-5p, hsa-miR-6811-3p, hsa-miR-548t-3p, hsa-miR-127-5p, hsa-miR-6509-5p, hsa-miR-8061, hsa-miR-3135b, hsa-miR-5571-3p, hsa-miR-524-5p, hsa-miR-6812-5p, hsa-miR-6775-5p, hsa-miR-3167, hsa-miR-4529-5p, hsa-miR-195-3p, hsa-miR-548h-3p, hsa-miR-920, hsa-miR-548a-5p, hsa-miR-1292-5p, hsa-miR-2355-5p, hsa-miR-503-5p,
hsa-miR-6810-5p, hsa-miR-1260b, hsa-miR-3928-5p, hsa-miR-154-3p, hsa-miR-6791-5p, hsa-miR-181a-5p, hsa-miR-328-5p, hsa-miR-129-2-3p, hsa-miR-3136-5p, hsa-miR-6883-3p, hsa-miR-2861, hsa-miR-182-3p, hsa-miR-505-3p, hsa-miR-4804-3p, hsa-miR-5001-5p, hsa-miR-603, hsa-miR-34b-3p, hsa-miR-449b-5p, hsa-miR-624-5p, hsa-miR-4635, hsa-miR-507, hsa-miR-6827-3p, hsa-miR-5006-3p, hsa-miR-134-5p, hsa-miR-490-3p,
hsa-miR-4774-3p, hsa-miR-6079, hsa-miR-20b-3p, hsa-miR-4469, hsa-miR-2392, hsa-miR-6728-5p, hsa-miR-302c-3p, hsa-miR-7977, hsa-miR-200c-3p, hsa-miR-618, hsa-miR-5089-5p, hsa-miR-3680-3p, hsa-miR-454-3p, hsa-miR-34c-3p, hsa-miR-4527, hsa-miR-7847-3p, hsa-miR-4775, hsa-miR-4500, hsa-miR-591, hsa-miR-4719, hsa-miR-365a-3p, hsa-miR-766-5p, hsa-miR-767-5p, hsa-miR-4693-5p, hsa-miR-6777-3p,
hsa-miR-4658, hsa-miR-3678-3p, hsa-miR-4537, hsa-miR-1324, hsa-miR-3924, hsa-miR-520f-5p, hsa-miR-6807-5p, hsa-miR-641, hsa-miR-302a-5p, hsa-miR-4661-3p, hsa-miR-3609, hsa-miR-4294, hsa-miR-3182, hsa-miR-6763-5p, hsa-miR-659-3p, hsa-miR-6886-3p, hsa-miR-130b-3p, hsa-miR-2116-3p, hsa-miR-103a-2-5p, hsa-miR-1266-5p, hsa-miR-4743-3p, hsa-miR-548ak, hsa-miR-4748, hsa-miR-4301, hsa-miR-4284,
hsa-miR-5047, hsa-miR-6816-5p, hsa-miR-513c-5p, hsa-miR-320a-3p, hsa-miR-6768-3p, hsa-miR-4684-5p, hsa-miR-3162-3p, hsa-miR-23a-5p, hsa-miR-513c-3p, hsa-miR-1228-3p, hsa-miR-365b-3p, hsa-miR-758-3p, hsa-miR-30d-3p, hsa-miR-372-5p, hsa-miR-4425, hsa-miR-3973, hsa-miR-370-3p, hsa-miR-609, hsa-miR-550b-2-5p, hsa-miR-3064-5p, hsa-miR-6890-3p, hsa-miR-4455, hsa-miR-6895-5p, hsa-miR-6130, hsa-miR-100-3p,
hsa-miR-6726-5p, hsa-miR-1252-5p, hsa-miR-5684, hsa-miR-1296-3p, hsa-miR-6733-5p, hsa-miR-3190-5p, hsa-miR-3123, hsa-miR-518c-5p, hsa-miR-6755-3p, hsa-miR-506-3p, hsa-miR-146a-5p, hsa-miR-519b-3p, hsa-miR-186-3p, hsa-miR-4741, hsa-miR-450b-5p, hsa-miR-1260a, hsa-miR-6864-3p, hsa-miR-203b-3p, hsa-miR-22-5p, hsa-miR-5699-5p, hsa-miR-3974, hsa-miR-6129, hsa-miR-27b-3p, hsa-miR-621, hsa-miR-3667-3p,
hsa-miR-550a-5p, hsa-miR-4680-5p, hsa-miR-548aq-3p, hsa-miR-3617-5p, hsa-miR-31-3p, hsa-miR-6805-5p, hsa-miR-10a-3p, hsa-miR-95-5p, hsa-miR-3690, hsa-miR-1246, hsa-miR-4724-5p, hsa-miR-665, hsa-miR-98-3p, hsa-miR-4641, hsa-miR-548ae-5p, hsa-miR-4536-3p, hsa-miR-149-3p, hsa-miR-3685, hsa-miR-4429, hsa-miR-6850-3p, hsa-miR-133b, hsa-miR-4325, hsa-miR-4786-3p, hsa-miR-608, hsa-miR-5008-3p,
hsa-miR-1245a, hsa-miR-3157-5p, hsa-miR-3928-3p, hsa-miR-4673, hsa-miR-499b-5p, hsa-miR-1185-1-3p, hsa-miR-3666, hsa-miR-4692, hsa-miR-324-5p, hsa-miR-548ar-5p, hsa-miR-551b-5p, hsa-miR-4694-3p, hsa-let-7d-5p, hsa-miR-183-5p, hsa-miR-6787-5p, hsa-miR-34a-5p, hsa-miR-6131, hsa-miR-7157-3p, hsa-miR-1304-3p, hsa-miR-7108-5p, hsa-miR-382-5p, hsa-miR-6885-5p, hsa-miR-3927-3p, hsa-miR-30a-5p, hsa-miR-3714,
hsa-miR-6876-5p, hsa-miR-4735-5p, hsa-miR-1911-3p, hsa-miR-15a-3p, hsa-miR-29c-5p, hsa-miR-518a-5p, hsa-miR-450a-1-3p, hsa-miR-548au-5p, hsa-miR-29b-3p, hsa-miR-1321, hsa-miR-660-3p, hsa-miR-6781-3p, hsa-miR-4762-5p, hsa-miR-1233-5p, hsa-miR-4731-5p, hsa-miR-4504, hsa-miR-639, hsa-miR-938, hsa-miR-9-5p, hsa-miR-548t-5p, hsa-miR-7152-3p, hsa-miR-637, hsa-miR-4711-5p, hsa-miR-15a-5p, hsa-miR-657,
hsa-miR-4740-3p, hsa-miR-451a, hsa-miR-615-3p, hsa-miR-4744, hsa-miR-584-5p, hsa-miR-626, hsa-miR-337-3p, hsa-miR-5004-5p, hsa-miR-6811-5p, hsa-miR-5580-3p, hsa-miR-650, hsa-miR-1277-5p, hsa-miR-4517, hsa-miR-6832-5p, hsa-miR-7-2-3p, hsa-miR-34c-5p, hsa-miR-192-5p, hsa-miR-6742-3p, hsa-miR-4638-5p, hsa-miR-8085, hsa-miR-4494, hsa-miR-412-3p, hsa-miR-299-5p, hsa-miR-4700-5p, hsa-miR-181a-2-3p,
hsa-miR-5586-3p, hsa-miR-4510, hsa-miR-148b-3p, hsa-miR-513a-5p, hsa-miR-573, hsa-miR-3180-5p, hsa-miR-130b-5p, hsa-miR-548k, hsa-miR-597-5p, hsa-miR-7107-5p, hsa-miR-3937, hsa-miR-520g-3p, hsa-miR-216a-5p, hsa-miR-30c-1-3p, hsa-miR-4481, hsa-miR-652-5p, hsa-miR-7852-3p, hsa-miR-517b-3p, hsa-miR-9500, hsa-let-7f-1-3p, hsa-miR-6873-5p, hsa-miR-517c-3p, hsa-miR-6883-5p, hsa-miR-943, hsa-miR-1236-3p,
hsa-miR-8089, hsa-miR-203b-5p, hsa-miR-548as-5p, hsa-miR-302f, hsa-miR-1251-3p, hsa-miR-4789-5p, hsa-miR-648, hsa-miR-4668-3p, hsa-miR-1290, hsa-miR-302d-3p, hsa-miR-323a-3p, hsa-miR-3140-3p, hsa-miR-4436b-5p, hsa-miR-6856-5p, hsa-miR-607, hsa-miR-4518, hsa-miR-369-5p, hsa-miR-3922-5p, hsa-miR-4736, hsa-miR-4666a-5p, hsa-miR-488-5p, hsa-miR-145-3p, hsa-miR-6089, hsa-miR-6807-3p, hsa-miR-4311,
hsa-miR-520b-3p, hsa-miR-3671, hsa-miR-4418, hsa-miR-302a-3p, hsa-miR-6844, hsa-miR-761, hsa-miR-4739, hsa-miR-6074, hsa-miR-6802-5p, hsa-miR-3529-3p, hsa-miR-6867-5p, hsa-miR-4524b-5p, hsa-miR-5580-5p, hsa-miR-140-5p, hsa-miR-365b-5p, hsa-miR-3672, hsa-miR-3074-5p, hsa-miR-6831-5p, hsa-miR-1298-3p, hsa-miR-4691-3p, hsa-miR-6772-3p, hsa-miR-15b-5p, hsa-let-7a-2-3p, hsa-miR-3659, hsa-miR-548am-3p,
hsa-let-7f-2-3p, hsa-miR-8076, hsa-miR-378j, hsa-miR-5693, hsa-miR-4273, hsa-miR-6855-5p, hsa-miR-6842-5p, hsa-miR-3196, hsa-miR-593-3p, hsa-miR-4659a-3p, hsa-miR-340-5p, hsa-miR-4482-5p, hsa-miR-133a-3p, hsa-miR-4782-5p, hsa-miR-4795-5p, hsa-miR-5009-3p, hsa-miR-760, hsa-miR-7111-3p, hsa-miR-532-5p, hsa-miR-939-5p, hsa-miR-1237-5p, hsa-miR-548bb-5p, hsa-miR-548g-5p, hsa-miR-4745-3p, hsa-miR-6792-3p,
hsa-miR-1273h-5p, hsa-miR-486-5p, hsa-miR-520c-3p, hsa-miR-126-3p, hsa-miR-3935, hsa-miR-1976, hsa-miR-5011-5p, hsa-miR-562, hsa-miR-342-3p, hsa-miR-6751-5p, hsa-miR-8070, hsa-miR-1255a, hsa-miR-5692c, hsa-miR-6801-3p, hsa-miR-324-3p, hsa-miR-7702, hsa-miR-4777-3p, hsa-miR-5011-3p, hsa-miR-329-3p, hsa-miR-940, hsa-miR-6849-5p, hsa-miR-5189-5p, hsa-miR-4458, hsa-miR-486-3p, hsa-miR-374b-3p,
hsa-miR-23a-3p, hsa-miR-29c-3p, hsa-miR-548f-5p, hsa-miR-5589-3p, hsa-miR-520a-3p, hsa-miR-6768-5p, hsa-miR-4283, hsa-miR-4488, hsa-miR-559, hsa-miR-3177-5p, hsa-miR-1301-3p, hsa-miR-653-3p, hsa-miR-762, hsa-miR-5197-5p, hsa-miR-6873-3p, hsa-miR-3149, hsa-miR-5695, hsa-miR-4646-3p, hsa-miR-620, hsa-miR-1271-3p, hsa-miR-548ah-5p, hsa-miR-6754-3p, hsa-miR-512-3p, hsa-miR-4446-5p, hsa-miR-4637,
hsa-miR-6833-3p, hsa-miR-6758-3p, hsa-miR-106b-5p, hsa-miR-4450, hsa-miR-3941, hsa-miR-224-3p, hsa-miR-574-5p, hsa-miR-6782-5p, hsa-miR-3913-5p, hsa-miR-24-2-5p, hsa-miR-3918, hsa-miR-4726-5p, hsa-miR-3158-3p, hsa-miR-4682, hsa-miR-514b-5p, hsa-let-7i-3p, hsa-miR-1229-3p, hsa-miR-6501-3p, hsa-miR-6739-5p, hsa-miR-4798-3p, hsa-miR-548aj-5p, hsa-miR-30e-5p, hsa-miR-3960, hsa-miR-6848-3p, hsa-miR-3130-5p,
hsa-miR-1226-5p, hsa-miR-6082, hsa-miR-6890-5p, hsa-miR-5187-3p, hsa-miR-3649, hsa-miR-4434, hsa-miR-4640-5p, hsa-miR-5588-3p, hsa-miR-5007-5p, hsa-miR-6133, hsa-miR-4308, hsa-miR-1238-3p, hsa-miR-197-3p, hsa-miR-4693-3p, hsa-miR-6511a-5p, hsa-miR-19b-2-5p, hsa-miR-6720-3p, hsa-miR-4675, hsa-miR-1180-3p, hsa-miR-4257, hsa-miR-3691-3p, hsa-miR-302b-5p, hsa-miR-141-5p, hsa-miR-302d-5p, hsa-miR-2113,
hsa-miR-6885-3p, hsa-miR-568, hsa-miR-581, hsa-miR-211-5p, hsa-miR-4265, hsa-miR-5582-5p, hsa-miR-1183, hsa-miR-4695-5p, hsa-miR-6818-5p, hsa-miR-30c-2-3p, hsa-miR-6866-3p, hsa-miR-500b-3p, hsa-miR-6879-3p, hsa-miR-6715b-3p, hsa-miR-378a-5p, hsa-miR-5186, hsa-miR-6842-3p, hsa-miR-1298-5p, hsa-miR-5699-3p, hsa-miR-7-5p, hsa-miR-4329, hsa-miR-6838-5p, hsa-miR-128-3p, hsa-miR-5591-5p, hsa-miR-3679-3p,
hsa-miR-504-5p, hsa-miR-147a, hsa-miR-384, hsa-miR-5571-5p, hsa-miR-484, hsa-miR-7108-3p, hsa-miR-190a-3p, hsa-miR-4677-5p, hsa-miR-2276-3p, hsa-miR-198, hsa-miR-4671-3p, hsa-miR-4432, hsa-miR-6808-5p, hsa-miR-190a-5p, hsa-miR-6779-3p, hsa-miR-4252, hsa-miR-3692-5p, hsa-miR-455-3p, hsa-miR-374b-5p, hsa-miR-5008-5p, hsa-miR-1827, hsa-miR-1468-3p, hsa-miR-571, hsa-miR-6737-5p, hsa-miR-8073,
hsa-miR-145-5p, hsa-miR-4492, hsa-miR-5581-3p, hsa-miR-346, hsa-miR-514a-3p, hsa-miR-6822-3p, hsa-miR-8063, hsa-miR-5584-5p, hsa-miR-127-3p, hsa-miR-6722-3p, hsa-miR-539-3p, hsa-miR-4685-3p, hsa-miR-548c-3p, hsa-miR-548az-5p, hsa-miR-31-5p, hsa-miR-548b-5p, hsa-miR-3613-5p, hsa-miR-4465, hsa-miR-1908-3p, hsa-miR-4516, hsa-miR-377-5p, hsa-miR-4633-5p, hsa-miR-6840-5p, hsa-miR-4423-3p, hsa-miR-6732-3p,
hsa-miR-4666b, hsa-miR-5680, hsa-miR-550a-3-5p, hsa-miR-148a-3p, hsa-miR-4279, hsa-miR-661, hsa-miR-5692a, hsa-miR-548ax, hsa-miR-548j-5p, hsa-miR-3655, hsa-miR-548ay-3p, hsa-miR-606, hsa-miR-3654, hsa-miR-3915, hsa-miR-4483, hsa-miR-1912-3p, hsa-miR-548s, hsa-miR-548ay-5p, hsa-miR-6889-5p, hsa-miR-6852-5p, hsa-miR-4445-5p, hsa-miR-652-3p, hsa-miR-3187-3p, hsa-miR-6840-3p, hsa-miR-3612,
hsa-miR-3173-5p, hsa-miR-5685, hsa-miR-452-3p, hsa-miR-363-3p, hsa-miR-6780b-5p, hsa-miR-4511, hsa-miR-4539, hsa-miR-6741-3p, hsa-miR-5688, hsa-miR-30c-5p, hsa-miR-5004-3p, hsa-miR-548av-5p, hsa-miR-6502-5p, hsa-miR-4796-3p, hsa-miR-7158-3p, hsa-miR-5191, hsa-miR-361-5p, hsa-miR-642b-5p, hsa-miR-6884-3p, hsa-miR-550b-3p, hsa-miR-4728-3p, hsa-miR-660-5p, hsa-miR-6832-3p, hsa-miR-6845-3p, hsa-miR-26b-5p,
hsa-miR-20a-3p, hsa-miR-3621, hsa-miR-4689, hsa-miR-4473, hsa-miR-8077, hsa-miR-2909, hsa-miR-181b-5p, hsa-miR-4795-3p, hsa-miR-4660, hsa-miR-600, hsa-miR-4436b-3p, hsa-miR-449a, hsa-miR-144-3p, hsa-miR-206, hsa-miR-548bb-3p, hsa-miR-4742-3p, hsa-miR-1294, hsa-miR-548aa, hsa-miR-6893-5p, hsa-miR-548ad-5p, hsa-miR-93-3p, hsa-miR-185-5p, hsa-miR-4688, hsa-miR-25-3p, hsa-miR-217-5p,
hsa-miR-211-3p, hsa-miR-580-3p, hsa-miR-6778-3p, hsa-miR-8060, hsa-miR-103b, hsa-miR-6831-3p, hsa-miR-6516-5p, hsa-miR-4793-5p, hsa-miR-495-3p, hsa-miR-1915-3p, hsa-miR-4522, hsa-miR-6878-3p, hsa-miR-223-3p, hsa-miR-802, hsa-miR-4706, hsa-miR-656-3p, hsa-miR-873-5p, hsa-miR-6748-3p, hsa-miR-195-5p, hsa-miR-302c-5p, hsa-miR-4723-5p, hsa-miR-6818-3p, hsa-miR-6744-3p, hsa-miR-548d-5p, hsa-miR-132-3p,
hsa-miR-6758-5p, hsa-miR-16-1-3p, hsa-miR-4778-3p, hsa-miR-548ac, hsa-miR-18a-5p, hsa-miR-3606-3p, hsa-miR-6505-5p, hsa-miR-1225-3p, hsa-miR-3170, hsa-miR-4725-3p, hsa-miR-548l, hsa-miR-4457, hsa-miR-4755-5p, hsa-miR-6826-3p, hsa-miR-3689b-3p, hsa-miR-4639-5p, hsa-miR-4291, hsa-miR-6795-3p, hsa-miR-6507-3p, hsa-miR-548d-3p, hsa-miR-5192, hsa-miR-6766-3p, hsa-miR-122-5p, hsa-miR-4761-5p, hsa-miR-4731-3p,
hsa-miR-516b-3p, hsa-miR-4314, hsa-miR-3688-3p, hsa-miR-2682-3p, hsa-miR-3920, hsa-miR-5583-5p, hsa-miR-6134, hsa-miR-4720-5p, hsa-miR-4638-3p, hsa-miR-1307-3p, hsa-miR-6875-5p, hsa-miR-5088-5p, hsa-miR-222-5p, hsa-miR-1343-5p, hsa-miR-663b, hsa-miR-4290, hsa-miR-4747-5p, hsa-miR-19a-3p, hsa-miR-548u, hsa-miR-1914-3p, hsa-miR-4467, hsa-miR-371a-5p, hsa-miR-4468, hsa-miR-519d-3p, hsa-miR-4659b-5p,
hsa-miR-193b-5p, hsa-miR-548i, hsa-miR-887-5p, hsa-miR-4753-3p, hsa-miR-3927-5p, hsa-miR-3936, hsa-miR-377-3p, hsa-miR-4729, hsa-miR-4435, hsa-miR-1237-3p, hsa-miR-1248, hsa-miR-7156-3p, hsa-miR-605-5p, hsa-miR-3677-5p, hsa-miR-646, hsa-miR-5590-5p, hsa-miR-4251, hsa-miR-3173-3p, hsa-miR-4520-3p, hsa-miR-4659a-5p, hsa-miR-383-3p, hsa-miR-513a-3p, hsa-miR-6787-3p, hsa-miR-5194, hsa-miR-5000-5p,
hsa-miR-6791-3p, hsa-miR-590-3p, hsa-miR-877-3p, hsa-miR-150-5p, hsa-miR-6884-5p, hsa-miR-561-3p, hsa-miR-663a, hsa-miR-192-3p, hsa-miR-6804-3p, hsa-miR-19a-5p, hsa-miR-6734-3p, hsa-miR-506-5p, hsa-miR-6836-5p, hsa-miR-671-5p, hsa-miR-370-5p, hsa-miR-493-3p, hsa-miR-1909-3p, hsa-miR-4439, hsa-miR-6859-5p, hsa-miR-6857-5p, hsa-miR-6503-5p, hsa-miR-17-3p, hsa-miR-29b-2-5p, hsa-miR-6073, hsa-let-7g-3p,
hsa-miR-1539, hsa-miR-500a-3p, hsa-miR-200b-3p, hsa-miR-32-5p, hsa-miR-6742-5p, hsa-miR-23c, hsa-miR-299-3p, hsa-miR-5003-3p, hsa-miR-664a-3p, hsa-miR-644a, hsa-miR-193a-3p, hsa-miR-5193, hsa-miR-625-3p, hsa-miR-129-5p, hsa-miR-6769a-3p, hsa-miR-487a-3p, hsa-miR-7150, hsa-miR-548ap-3p, hsa-miR-4310, hsa-miR-214-3p, hsa-miR-1910-5p, hsa-miR-4307, hsa-miR-6509-3p, hsa-miR-135a-5p, hsa-miR-181a-3p,
hsa-miR-5692b, hsa-miR-552-5p, hsa-miR-4268, hsa-miR-3152-5p, hsa-miR-4289, hsa-miR-516a-3p, hsa-miR-3065-5p, hsa-miR-4699-3p, hsa-miR-4270, hsa-miR-548au-3p, hsa-miR-5589-5p, hsa-miR-6855-3p, hsa-miR-126-5p, hsa-miR-6752-5p, hsa-miR-1295b-3p, hsa-miR-6857-3p, hsa-miR-4444, hsa-miR-6879-5p, hsa-miR-23b-5p, hsa-miR-6810-3p, hsa-miR-6760-3p, hsa-miR-4533, hsa-miR-6805-3p, hsa-miR-4271, hsa-miR-18a-3p,
hsa-miR-1538, hsa-miR-6847-5p, hsa-miR-98-5p, hsa-miR-4524a-3p, hsa-miR-4514, hsa-miR-8075, hsa-miR-548x-3p, hsa-miR-517a-3p, hsa-miR-3977, hsa-miR-3972, hsa-miR-1908-5p, hsa-miR-6746-5p, hsa-miR-34a-3p, hsa-miR-155-5p, hsa-miR-6895-3p, hsa-miR-30b-5p, hsa-miR-4489, hsa-miR-8087, hsa-miR-5584-3p, hsa-miR-296-3p, hsa-miR-376b-3p, hsa-miR-4326, hsa-miR-6761-5p, hsa-miR-1273h-3p, hsa-miR-3689d,
hsa-miR-3150b-3p, hsa-miR-4665-3p, hsa-miR-5089-3p, hsa-miR-4722-3p, hsa-miR-527, hsa-miR-433-3p, hsa-miR-378g, hsa-miR-5787, hsa-miR-6741-5p, hsa-miR-6813-3p, hsa-miR-7703, hsa-miR-5590-3p, hsa-miR-4718, hsa-miR-592, hsa-miR-6737-3p, hsa-miR-5197-3p, hsa-miR-4529-3p, hsa-miR-6865-5p, hsa-miR-298, hsa-miR-302e, hsa-miR-764, hsa-miR-4430, hsa-miR-151a-5p, hsa-miR-301a-3p, hsa-miR-6506-5p,
hsa-miR-6806-3p, hsa-miR-548aq-5p, hsa-miR-514b-3p, hsa-miR-130a-5p, hsa-miR-3617-3p, hsa-miR-1206, hsa-let-7g-5p, hsa-miR-6803-5p, hsa-miR-3156-3p, hsa-miR-548am-5p, hsa-miR-7156-5p, hsa-miR-6837-5p, hsa-miR-634, hsa-miR-1249-5p, hsa-miR-4755-3p, hsa-miR-30a-3p, hsa-miR-3681-5p, hsa-miR-4685-5p, hsa-miR-7854-3p, hsa-miR-4454, hsa-miR-1207-3p, hsa-miR-301b-3p, hsa-miR-6718-5p, hsa-miR-24-1-5p, hsa-miR-4513,
hsa-miR-7844-5p, hsa-miR-194-5p, hsa-miR-4756-3p, hsa-miR-1285-5p, hsa-miR-3652, hsa-miR-3663-5p, hsa-miR-6514-3p, hsa-miR-6715a-3p, hsa-miR-369-3p, hsa-miR-7154-5p, hsa-miR-3118, hsa-miR-519a-3p, hsa-miR-7160-3p, hsa-miR-6880-5p, hsa-miR-6849-3p, hsa-miR-759, hsa-miR-3144-5p, hsa-miR-3161, hsa-miR-4751, hsa-miR-142-3p, hsa-miR-376a-3p, hsa-miR-16-5p, hsa-miR-4668-5p, hsa-miR-676-5p, hsa-miR-5002-5p,
hsa-miR-26a-5p, hsa-miR-374a-5p, hsa-miR-204-3p, hsa-miR-509-5p, hsa-miR-4695-3p, hsa-miR-367-3p, hsa-miR-6839-3p, hsa-miR-4254, hsa-miR-4710, hsa-miR-4524a-5p, hsa-miR-526b-5p, hsa-miR-3692-3p, hsa-miR-6839-5p, hsa-miR-188-5p, hsa-miR-6756-3p, hsa-miR-519d-5p, hsa-miR-4749-5p, hsa-miR-4683, hsa-miR-485-3p, hsa-miR-448, hsa-miR-3622b-5p, hsa-miR-4650-5p, hsa-let-7a-5p, hsa-miR-20a-5p, hsa-miR-106a-3p,
hsa-miR-4464, hsa-miR-4762-3p, hsa-miR-3183, hsa-miR-26a-1-3p, hsa-miR-143-5p, hsa-miR-4505, hsa-miR-4772-3p, hsa-miR-6788-5p, hsa-miR-892c-5p, hsa-miR-365a-5p, hsa-miR-1283, hsa-miR-4303, hsa-miR-6815-3p, hsa-miR-6508-5p, hsa-miR-4643, hsa-miR-373-3p, hsa-let-7e-5p, hsa-miR-711, hsa-miR-4789-3p, hsa-miR-6766-5p, hsa-miR-6821-3p, hsa-miR-8066, hsa-miR-4324, hsa-miR-4323, hsa-miR-6780a-5p,
hsa-miR-450a-5p, hsa-miR-4477a, hsa-miR-491-5p, hsa-miR-548at-3p, hsa-miR-548e-5p, hsa-miR-342-5p, hsa-miR-188-3p, hsa-miR-92a-2-5p, hsa-miR-3622a-5p, hsa-miR-99b-5p, hsa-miR-215-3p, hsa-miR-3193, hsa-miR-6764-3p, hsa-miR-4287, hsa-miR-4763-3p, hsa-miR-4472, hsa-miR-548z, hsa-miR-1915-5p, hsa-miR-3190-3p, hsa-miR-196a-5p, hsa-miR-520f-3p, hsa-miR-3138, hsa-miR-4446-3p, hsa-miR-202-5p, hsa-miR-302b-3p,
hsa-miR-567, hsa-miR-1202, hsa-miR-1296-5p, hsa-miR-3125, hsa-miR-485-5p, hsa-miR-6795-5p, hsa-miR-4330, hsa-miR-200a-3p, hsa-miR-548ao-5p, hsa-miR-338-3p, hsa-miR-199a-3p, hsa-miR-4691-5p, hsa-miR-6770-5p, hsa-miR-6833-5p, hsa-miR-125a-3p, hsa-miR-921, hsa-miR-5588-5p, hsa-miR-1279, hsa-miR-146a-3p, hsa-miR-548n, hsa-miR-6829-5p, hsa-miR-7112-3p, hsa-miR-548ab, hsa-miR-6507-5p, hsa-miR-4799-3p,
hsa-miR-224-5p, hsa-miR-522-3p, hsa-miR-1179, hsa-miR-4644, hsa-miR-19b-1-5p, hsa-miR-151b, hsa-miR-6765-3p, hsa-miR-4714-5p, hsa-miR-758-5p, hsa-miR-3934-3p, hsa-miR-139-3p, hsa-miR-4696, hsa-miR-33a-5p, hsa-miR-6819-5p, hsa-miR-570-3p, hsa-miR-510-5p, hsa-miR-616-5p, hsa-miR-3155b, hsa-miR-508-3p, hsa-miR-32-3p, hsa-miR-6778-5p, hsa-miR-4646-5p, hsa-miR-8072, hsa-miR-548an, hsa-miR-3191-5p,
hsa-miR-4771, hsa-miR-505-5p, hsa-miR-30e-3p, hsa-miR-194-3p, hsa-miR-6838-3p, hsa-miR-582-3p, hsa-miR-202-3p, hsa-miR-520e-3p, hsa-miR-6736-3p, hsa-miR-4723-3p, hsa-miR-6835-5p, hsa-miR-617, hsa-miR-511-5p, hsa-miR-4716-5p, hsa-miR-125b-5p, hsa-miR-6864-5p, hsa-miR-1224-5p, hsa-miR-181d-5p, hsa-miR-3662, hsa-miR-744-3p, hsa-miR-578, hsa-miR-4652-5p, hsa-miR-4722-5p, hsa-miR-1286, hsa-miR-146b-3p,
hsa-miR-3619-5p, hsa-miR-182-5p, hsa-miR-218-2-3p, hsa-miR-7-1-3p, hsa-miR-1270, hsa-miR-3166, hsa-miR-3926, hsa-miR-922, hsa-miR-4433a-3p, hsa-miR-7157-5p, hsa-miR-6731-5p, hsa-miR-655-3p, hsa-miR-7515, hsa-miR-4713-5p, hsa-miR-659-5p, hsa-miR-8088, hsa-miR-583, hsa-miR-6071, hsa-miR-4453, hsa-miR-3159, hsa-miR-219a-1-3p, hsa-miR-221-5p, hsa-miR-3681-3p, hsa-miR-3934-5p, hsa-let-7a-3p,
hsa-miR-4801, hsa-miR-6765-5p, hsa-miR-6790-5p, hsa-miR-6868-3p, hsa-miR-520d-5p, hsa-miR-330-3p, hsa-miR-424-5p, hsa-miR-6727-3p, hsa-miR-7155-5p, hsa-miR-3180, hsa-miR-4662a-5p, hsa-miR-3680-5p, hsa-miR-876-5p, hsa-miR-6809-3p, hsa-miR-6754-5p, hsa-miR-4447, hsa-miR-323b-3p, hsa-miR-210-3p, hsa-miR-3065-3p, hsa-let-7c-5p, hsa-miR-4704-5p, hsa-miR-4275, hsa-miR-3914, hsa-miR-4531, hsa-miR-497-5p,
hsa-miR-5706, hsa-miR-199b-5p, hsa-miR-7151-3p, hsa-miR-3686, hsa-miR-3064-3p, hsa-miR-1297, hsa-miR-141-3p, hsa-miR-382-3p, hsa-miR-3916, hsa-miR-1185-2-3p, hsa-miR-105-5p, hsa-miR-99b-3p, hsa-miR-3650, hsa-miR-330-5p, hsa-miR-1-3p, hsa-miR-181d-3p, hsa-miR-610, hsa-miR-29a-3p, hsa-miR-6785-5p, hsa-miR-6793-3p, hsa-miR-3675-3p, hsa-miR-4733-5p, hsa-miR-6757-3p, hsa-miR-7151-5p, hsa-miR-6728-3p,
hsa-miR-212-3p, hsa-miR-587, hsa-miR-6764-5p, hsa-miR-335-3p, hsa-miR-5696, hsa-miR-3124-3p, hsa-miR-297, hsa-miR-380-3p, hsa-miR-6860, hsa-miR-4757-5p, hsa-miR-335-5p, hsa-miR-3116, hsa-miR-222-3p, hsa-miR-4768-3p, hsa-miR-6739-3p, hsa-miR-4701-5p, hsa-miR-6806-5p, hsa-miR-3689c, hsa-miR-8485, hsa-miR-1537-5p, hsa-miR-6756-5p, hsa-miR-6858-5p, hsa-miR-4686, hsa-miR-8057, hsa-miR-6747-3p,
hsa-miR-6847-3p, hsa-miR-4781-3p, hsa-miR-1825, hsa-let-7f-5p, hsa-miR-6512-3p, hsa-miR-4764-5p, hsa-miR-6858-3p, hsa-miR-4679, hsa-miR-6124, hsa-miR-411-5p, hsa-miR-7704, hsa-miR-6825-5p, hsa-miR-6513-5p, hsa-miR-7976, hsa-miR-874-5p, hsa-miR-6803-3p, hsa-miR-6083, hsa-miR-629-5p, hsa-miR-4746-3p, hsa-miR-539-5p, hsa-miR-373-5p, hsa-miR-500a-5p, hsa-miR-1243, hsa-miR-4745-5p, hsa-miR-4651,
hsa-miR-6797-5p, hsa-miR-3978, hsa-miR-3179, hsa-miR-4493, hsa-miR-6750-3p, hsa-miR-4312, hsa-miR-4258, hsa-miR-6881-3p, hsa-miR-6891-5p, hsa-miR-4424, hsa-miR-3620-5p, hsa-miR-19b-3p, hsa-miR-3126-5p, hsa-miR-653-5p, hsa-miR-4463, hsa-miR-7162-3p, hsa-miR-509-3-5p, hsa-miR-6735-5p, hsa-miR-1178-3p, hsa-miR-1267, hsa-miR-6760-5p, hsa-miR-4720-3p, hsa-miR-6743-3p, hsa-miR-103a-3p, hsa-miR-769-5p,
hsa-miR-10b-5p, hsa-miR-4766-5p, hsa-miR-22-3p, hsa-miR-138-5p, hsa-miR-338-5p, hsa-miR-2116-5p, hsa-miR-548q, hsa-miR-30b-3p, hsa-miR-642a-5p, hsa-miR-4657, hsa-miR-514a-5p, hsa-miR-3175, hsa-miR-148a-5p, hsa-miR-4642, hsa-miR-92a-1-5p, hsa-miR-4272, hsa-miR-4797-5p, hsa-miR-765, hsa-miR-6776-3p, hsa-miR-4491, hsa-miR-4512, hsa-miR-675-3p, hsa-miR-564, hsa-miR-4656, hsa-miR-4295,
hsa-miR-6783-3p, hsa-miR-6887-5p, hsa-miR-4652-3p, hsa-miR-491-3p, hsa-miR-619-5p, hsa-miR-5690, hsa-miR-548w, hsa-miR-5689, hsa-miR-4471, hsa-miR-6817-3p, hsa-miR-2110, hsa-miR-532-3p, hsa-miR-670-3p, hsa-miR-6799-5p, hsa-miR-4318, hsa-miR-3613-3p, hsa-miR-4779, hsa-miR-6784-5p, hsa-miR-7106-3p, hsa-miR-3975, hsa-miR-219a-5p, hsa-miR-1278, hsa-miR-3912-5p, hsa-miR-8079, hsa-miR-7113-3p,
hsa-miR-6769b-3p, hsa-miR-579-3p, hsa-miR-544a, hsa-miR-23b-3p, hsa-miR-6747-5p, hsa-miR-874-3p, hsa-miR-586, hsa-miR-548v, hsa-miR-6127, hsa-miR-3133, hsa-miR-3910, hsa-miR-4438, hsa-miR-744-5p, hsa-miR-4649-3p, hsa-miR-891b, hsa-miR-6882-3p, hsa-miR-5586-5p, hsa-miR-501-3p, hsa-miR-4428, hsa-miR-219b-3p, hsa-miR-6853-3p, hsa-miR-3194-3p, hsa-miR-375-3p, hsa-miR-3145-5p, hsa-miR-4256,
hsa-miR-548o-5p, hsa-miR-6875-3p, hsa-miR-372-3p, hsa-miR-6888-5p, hsa-miR-5583-3p, hsa-miR-6513-3p, hsa-miR-5694, hsa-miR-2467-3p, hsa-miR-21-5p, hsa-miR-4285, hsa-miR-4499, hsa-miR-643, hsa-miR-216b-5p, hsa-miR-6799-3p, hsa-miR-339-5p, hsa-miR-4476, hsa-miR-4716-3p, hsa-miR-4501, hsa-miR-1250-3p, hsa-miR-612, hsa-miR-548aw, hsa-miR-548at-5p, hsa-miR-185-3p, hsa-miR-7853-5p, hsa-miR-7162-5p,
hsa-miR-5697, hsa-miR-3616-5p, hsa-miR-1281, hsa-miR-548h-5p, hsa-miR-3187-5p, hsa-miR-8054, hsa-miR-6504-5p, hsa-miR-96-5p, hsa-miR-520h, hsa-miR-3148, hsa-miR-4697-5p, hsa-miR-431-5p, hsa-miR-4768-5p, hsa-miR-6823-5p, hsa-miR-548c-5p, hsa-miR-4508, hsa-miR-7113-5p, hsa-miR-10a-5p, hsa-miR-107, hsa-miR-5088-3p, hsa-miR-1293, hsa-miR-4286, hsa-miR-4443, hsa-miR-5195-5p, hsa-miR-204-5p,
hsa-miR-1304-5p, hsa-miR-99a-5p, hsa-miR-4282, hsa-miR-3163, hsa-miR-5691, hsa-miR-4421, hsa-miR-6744-5p, hsa-miR-362-3p, hsa-miR-3940-3p, hsa-miR-3180-3p, hsa-miR-3944-5p, hsa-miR-4645-5p, hsa-miR-5585-5p, hsa-miR-142-5p, hsa-miR-3154, hsa-miR-8071, hsa-miR-6090, hsa-miR-4763-5p, hsa-miR-675-5p, hsa-miR-221-3p, hsa-miR-6794-5p, hsa-miR-6511b-5p, hsa-miR-340-3p, hsa-miR-4485-5p, hsa-miR-8059,
hsa-miR-4300, hsa-miR-542-3p, hsa-miR-5579-5p, hsa-miR-3155a, hsa-miR-4705, hsa-miR-3153, hsa-miR-7114-5p, hsa-miR-6077, hsa-miR-4528, hsa-miR-125b-1-3p, hsa-miR-588, hsa-miR-496, hsa-miR-613, hsa-miR-214-5p, hsa-miR-205-3p, hsa-miR-4670-3p, hsa-miR-3943, hsa-miR-153-3p, hsa-miR-6132, hsa-miR-3658, hsa-miR-409-5p, hsa-miR-1285-3p, hsa-miR-3184-5p, hsa-miR-125a-5p, hsa-miR-193b-3p,
hsa-miR-548b-3p, hsa-miR-92a-3p, hsa-miR-520d-3p, hsa-miR-130a-3p, hsa-miR-629-3p, hsa-miR-4441, hsa-miR-1208, hsa-miR-3147, hsa-miR-557, hsa-miR-4781-5p, hsa-miR-6836-3p, hsa-miR-6721-5p, hsa-miR-6827-5p, hsa-miR-6829-3p, hsa-miR-490-5p, hsa-miR-3665, hsa-miR-1-5p, hsa-miR-548ap-5p, hsa-miR-410-3p, hsa-let-7b-3p, hsa-miR-6773-3p, hsa-miR-4667-5p, hsa-miR-6878-5p, hsa-miR-7106-5p, hsa-miR-633,
hsa-miR-153-5p, hsa-miR-124-3p, hsa-miR-519c-3p, hsa-miR-4783-3p, hsa-miR-1255b-5p, hsa-miR-4655-5p, hsa-miR-6738-5p, hsa-miR-3691-5p, hsa-miR-2114-5p, hsa-miR-29a-5p, hsa-miR-6734-5p, hsa-miR-7843-5p, hsa-miR-20b-5p, hsa-miR-4540, hsa-miR-1247-3p, hsa-miR-6815-5p, hsa-miR-7112-5p, hsa-miR-196b-5p, hsa-miR-4664-5p, hsa-miR-4328, hsa-miR-3122, hsa-miR-8067, hsa-miR-3127-5p, hsa-miR-3911, hsa-miR-4717-5p,
hsa-miR-487b-3p, hsa-miR-30d-5p, hsa-miR-6749-3p, hsa-miR-326, hsa-miR-449b-3p, hsa-miR-1910-3p, hsa-miR-5587-5p, hsa-miR-3919, hsa-miR-6867-3p, hsa-miR-329-5p, hsa-miR-769-3p, hsa-miR-1301-5p, hsa-miR-504-3p, hsa-miR-3202, hsa-miR-137-3p, hsa-miR-26b-3p, hsa-miR-4676-5p, hsa-miR-548aj-3p, hsa-miR-623, hsa-miR-4750-3p, hsa-miR-676-3p, hsa-miR-4999-5p, hsa-miR-6835-3p, hsa-miR-548ae-3p, hsa-miR-345-3p,
hsa-miR-212-5p, hsa-miR-3129-3p, hsa-miR-502-3p, hsa-miR-3157-3p, hsa-miR-6779-5p, hsa-miR-4712-3p, hsa-miR-454-5p, hsa-miR-6515-3p, hsa-miR-598-5p, hsa-miR-4306, hsa-miR-4448, hsa-miR-548j-3p, hsa-miR-4632-5p, hsa-miR-501-5p, hsa-miR-4708-5p, hsa-miR-6824-3p, hsa-miR-6814-5p, hsa-miR-181c-5p, hsa-miR-6771-3p, hsa-miR-423-3p, hsa-miR-582-5p, hsa-miR-466, hsa-miR-6851-5p, hsa-miR-3664-3p, hsa-miR-624-3p,
hsa-miR-1193, hsa-miR-1234-3p, hsa-miR-323a-5p, hsa-miR-1255b-2-3p, hsa-miR-7111-5p, hsa-miR-423-5p, hsa-miR-6821-5p, hsa-miR-6128, hsa-miR-3127-3p, hsa-miR-5010-3p, hsa-miR-129-1-3p, hsa-miR-3197, hsa-miR-451b, hsa-miR-4281, hsa-miR-17-5p, hsa-miR-766-3p, hsa-miR-6834-5p, hsa-miR-4484, hsa-miR-6774-5p, hsa-miR-371b-5p, hsa-miR-4728-5p, hsa-miR-6837-3p, hsa-miR-542-5p, hsa-miR-3135a, hsa-miR-4784,
hsa-miR-216a-3p, hsa-miR-658, hsa-miR-6767-3p, hsa-miR-4698, hsa-miR-4760-5p, hsa-miR-7110-3p, hsa-miR-16-2-3p, hsa-miR-6086, hsa-miR-33a-3p, hsa-miR-425-5p, hsa-miR-4761-3p, hsa-miR-5698, hsa-miR-218-5p, hsa-miR-6790-3p, hsa-miR-4800-5p, hsa-miR-6499-3p, hsa-miR-3121-3p, hsa-miR-3194-5p, hsa-miR-7109-5p, hsa-miR-1257, hsa-miR-92b-3p, hsa-miR-640, hsa-miR-6783-5p, hsa-miR-186-5p, hsa-miR-27a-3p,
hsa-miR-101-3p, hsa-miR-4437, hsa-miR-1587, hsa-miR-548m, hsa-miR-548ah-3p, hsa-miR-450a-2-3p, hsa-miR-7850-5p, hsa-miR-6512-5p, hsa-miR-6876-3p, hsa-miR-450b-3p, hsa-miR-27b-5p, hsa-miR-4782-3p, hsa-miR-5090, hsa-miR-548y, hsa-miR-4538, hsa-miR-6828-5p, hsa-miR-93-5p, hsa-miR-5196-5p, hsa-miR-877-5p, hsa-miR-494-3p, hsa-miR-223-5p, hsa-miR-216b-3p, hsa-miR-8055, hsa-miR-7110-5p, hsa-miR-4667-3p,
hsa-miR-25-5p, hsa-miR-4690-3p, hsa-miR-4756-5p, hsa-miR-655-5p, hsa-miR-5704, hsa-miR-3619-3p, hsa-miR-6743-5p, hsa-miR-4726-3p, hsa-miR-4277, hsa-miR-6870-5p, hsa-miR-4267, hsa-miR-3192-5p, hsa-miR-331-3p, hsa-let-7i-5p, hsa-miR-4319, hsa-miR-1238-5p, hsa-miR-1295b-5p, hsa-miR-1343-3p, hsa-miR-2355-3p, hsa-miR-4732-3p, hsa-miR-577, hsa-miR-6846-5p, hsa-miR-203a-3p, hsa-miR-4292, hsa-miR-1226-3p,
hsa-miR-3191-3p, hsa-miR-3117-5p, hsa-miR-151a-3p, hsa-miR-4466, hsa-let-7b-5p, hsa-miR-942-5p, hsa-miR-4776-3p, hsa-miR-664b-3p, hsa-miR-548as-3p, hsa-miR-575, hsa-miR-92b-5p, hsa-miR-4659b-3p, hsa-miR-6777-5p, hsa-miR-526b-3p, hsa-miR-873-3p, hsa-miR-3689a-3p
